Organism: Sus scrofa
Source: miEAA, GO Annotations indirect mature

microRNAs (1):
ssc-miR-143-3p

microRNA set: vacuolar proton-transporting V-type ATPase, V1 domain (GO:0000221)
